PTPRS
Homo sapiens, Harmonizome dataset DEPOD Substrates of Phosphatases

protein tyrosine phosphatase, receptor type, S. The protein encoded by this gene is a member of the protein tyrosine phosphatase (PTP) family. PTPs are known to be signaling molecules that regulate a variety of cellular processes including cell growth, differentiation, mitotic cycle, and oncogenic transformation. This PTP contains an extracellular region, a single transmembrane segment and two tandem intracytoplasmic catalytic domains, and thus represents a receptor-type PTP. The extracellular region of this protein is composed of multiple Ig-like and fibronectin type III-like domains. Studies of the similar gene in mice suggested that this PTP may be involved in cell-cell interaction, primary axonogenesis, and axon guidance during embryogenesis. This PTP has been also implicated in the molecular control of adult nerve repair. Four alternatively spliced transcript variants, which encode distinct proteins, have been reported. [provided by RefSeq, Jul 2008] (NCBI Entrez Gene Database, 5802)

Link: http://www.koehn.embl.de/depod/showp.php?gene=PTPRS
Set type: phosphatase
Association: substrate-phosphatase associations from curation of literature and protein informatics databases
Measurement: association by data aggregation

Genes (4):
- EGFR (epidermal growth factor receptor)
- NTRK2 (neurotrophic receptor tyrosine kinase 2)
- NTRK3 (neurotrophic receptor tyrosine kinase 3)
- NTRK1 (neurotrophic receptor tyrosine kinase 1)
